# neurofibrillary tangle

Organism: Canis lupus familiaris
Source: Gene Ontology annotations
Aspect: cellular component
Evidence codes: IEA electronic annotation

Intracellular mass of paired, helically wound protein filaments (also called PHF) lying in the cytoplasm of neuronal cell bodies and neuritic cell processes. Neurofibrillary tangles contain an abnormally phosphorylated form of a microtubule-associated protein, tau. The shape of these inclusions may resemble a flame or a star.

Genes annotated directly (1):
- CLU (clusterin): located in, IEA

Identifier: GO:0097418
Parent terms: is a inclusion body
